primary ciliary dyskinesia 16
Mus musculus, Alliance of Genome Resources disease annotations

A primary ciliary dyskinesia that is characterized by autosomal recessive inheritance with absence of ciliary outer dynein arms, early infantile onset of respiratory distress, and variable occurrence of situs inversus and has material basis in homozygous mutation in the DNAL1 gene on chromosome 14q24.3.

Identifier: DOID:0110613
Synonyms: CILD16; primary ciliary dyskinesia 16 with or without situs inversus
Parent terms: is a primary ciliary dyskinesia
Evidence codes: IEA electronic annotation

Associated genes (1):
- Dnal1 (dynein, axonemal, light chain 1): implicated via orthology, IEA based on DNAL1 (Hsa)
